# lamellipodium membrane

Organism: Drosophila melanogaster
Source: Gene Ontology annotations
Aspect: cellular component
Evidence codes: IDA direct assay

The portion of the plasma membrane surrounding a lamellipodium.

Genes annotated directly (1):
- Abi (Abelson interacting protein): located in, IDA PMID:17804420

Identifier: GO:0031258
Parent terms: is a cell projection membrane; is a leading edge membrane; part of lamellipodium
